Organism: Homo sapiens
Source: Enrichr library Rummagene transcription factors
Set type: gene sets mined from supplementary tables of open-access papers
Resource: https://rummagene.com/

Genes (50):
ALPG, SSX1, UBE2S, RGCC, VPS4B, BAD, ALPP, ACSM1, SSX8P, SSX7, MOXD1, SSX2B, RASSF4, FABP6, SSX4B, SNX27, TBCB, SPTBN1, NXF2, ZBTB6, CDC7, COTL1, SPTB, WIPI1, NET1,
PIAS4, SSX4, RACGAP1, NXF2B, XPC, PPP4R3B, ZIC3, ALPI, CCND1, MRPL51, TRIM29, SSC4D, SON, SSX6P, SLITRK3, CCR6, KCNAB2, ERLIN2, SPC25, SSX2, TRPV4, SSX5, SSX9P, SSX3, ADORA1

Gene list: PMC3470785-NIHMS377161-supplement-3.pdf-330-ZNF250 ZNF250
Study: PMC3470785
